Organism: Homo sapiens
Source: Harmonizome dataset GO Biological Process Annotations
Set type: biological process
Association: gene-biological process associations from curated gene annotations
Measurement: association by literature curation

Genes (47):
- BATF (basic leucine zipper ATF-like transcription factor)
- RORA (RAR related orphan receptor A)
- IFNA21 (interferon alpha 21)
- PTGER4 (prostaglandin E receptor 4)
- IL4 (interleukin 4)
- STX11 (syntaxin 11)
- SEMA4A (semaphorin 4A)
- FOXP1 (forkhead box P1)
- IFNE (interferon epsilon)
- IFNA7 (interferon alpha 7)
- TNFSF18 (TNF superfamily member 18)
- IFNA8 (interferon alpha 8)
- IFNB1 (interferon beta 1)
- ITGAL (integrin subunit alpha L)
- LEF1 (lymphoid enhancer binding factor 1)
- IFNA17 (interferon alpha 17)
- RC3H2 (ring finger and CCCH-type domains 2)
- IFNA16 (interferon alpha 16)
- IFNK (interferon kappa)
- F2RL1 (F2R like trypsin receptor 1)
- PSEN1 (presenilin 1)
- RAB27A (RAB27A, member RAS oncogene family)
- SLC11A1 (solute carrier family 11 member 1)
- IFNA6 (interferon alpha 6)
- IFNA14 (interferon alpha 14)
- ATP7A (ATPase copper transporting alpha)
- CD1C (CD1c molecule)
- RC3H1 (ring finger and CCCH-type domains 1)
- IFNW1 (interferon omega 1)
- IFNA5 (interferon alpha 5)
- PSEN2 (presenilin 2)
- CD86 (CD86 molecule)
- IFNA4 (interferon alpha 4)
- RELB (RELB proto-oncogene, NF-kB subunit)
- IL18R1 (interleukin 18 receptor 1)
- IL12B (interleukin 12B)
- LILRB1 (leukocyte immunoglobulin like receptor B1)
- EOMES (eomesodermin)
- BCL3 (BCL3 transcription coactivator)
- ICAM1 (intercellular adhesion molecule 1)
- IFNG (interferon gamma)
- GATA3 (GATA binding protein 3)
- TP53 (tumor protein p53)
- RPS6 (ribosomal protein S6)
- LCP1 (lymphocyte cytosolic protein 1)
- IFNA10 (interferon alpha 10)
- RORC (RAR related orphan receptor C)

Set: t cell activation involved in immune response
The change in morphology and behavior of a mature or immature T cell resulting from exposure to a mitogen, cytokine, chemokine, cellular ligand, or an antigen for which it is specific, leading to the initiation or perpetuation of an immune response. (Gene Ontology, GO_0002286)
Link: http://amigo.geneontology.org/amigo/term/GO:0002286
